Organism: Canis lupus familiaris
Source: Gene Ontology annotations
Aspect: biological process
Evidence codes: IEA electronic annotation

Genes annotated directly (3):
- PPP2CA (protein phosphatase 2 catalytic subunit alpha): involved in, IEA
- PFKFB1 (6-phosphofructo-2-kinase/fructose-2,6-biphosphatase 1): involved in, IEA
- PRKACA (protein kinase cAMP-activated catalytic subunit alpha): involved in, IEA

GO term: negative regulation of glycolytic process through fructose-6-phosphate
Any process that stops, prevents or reduces the frequency, rate or extent of glycolytic process through fructose-6-phosphate.
Identifier: GO:1904539
Synonyms: down regulation of glycolysis through fructose-6-phosphate; down regulation of glycolytic process through fructose-6-phosphate; down-regulation of glycolysis through fructose-6-phosphate; down-regulation of glycolytic process through fructose-6-phosphate; downregulation of glycolysis through fructose-6-phosphate; downregulation of glycolytic process through fructose-6-phosphate
Parent terms: is a negative regulation of glycolytic process
Regulates: negatively regulates glycolytic process through fructose-6-phosphate
